Organism: Homo sapiens
Source: Enrichr library DisGeNET
Set type: genes associated with a disease
Resource: https://www.disgenet.org

Genes (56):
KDM6A, PUF60, SEMA3E, CHD4, MYMK, TYMS, RAP1A, VEGFA, FLNA, LZTR1, TXNL4A, SOS2, CCNQ, CAV3, PCSK5, HCCS, SMN2, ACTA2, CRELD1, NOTCH2, PIGN, ABCG2, CITED2, COX7B, MCTP2,
MKS1, KMT2D, BCOR, B3GLCT, NKX2-5, EVC2, GATA4, HAND1, SMC3, FOXF2, SMAD4, ABCB1, GATA6, HOXD13, NSDHL, ACTC1, RMRP, HNRNPU, ACVR1, NDUFB11, AFF4, POLR1A, TBX5, EVC, RAP1B,
MYBPC3, EHMT1, HEY2, CHD7, QRSL1, KIF7

Set: Heart Septal Defects
